Organism: Canis lupus familiaris
Source: Gene Ontology annotations
Aspect: biological process
Evidence codes: IEA electronic annotation

Genes annotated directly (3):
- LPCAT3 (lysophosphatidylcholine acyltransferase 3): involved in, IEA
- PLA2G10 (phospholipase A2 group X): involved in, IEA
- ZNHIT1 (zinc finger HIT-type containing 1): involved in, IEA

GO term: intestinal stem cell homeostasis
Any biological process involved in the maintenance of the steady-state number of intestinal stem cells within a population of cells.
Identifier: GO:0036335
Parent terms: is a homeostasis of number of cells
